Organism: Homo sapiens
Source: miEAA, miRPathDB GO Biological process mature

microRNAs (4):
hsa-miR-34a-5p hsa-let-7b-5p hsa-miR-548at-5p hsa-miR-550a-3p

microRNA set: response to exogenous dsRNA
